short meiotic spindle during metaphase I
Schizosaccharomyces pombe, PomBase single-locus phenotype annotations

A physical cellular phenotype in which the spindle is shorter than normal during metaphase of meiosis I.

Identifier: FYPO:0007755
Synonyms: short meiosis I spindle during metaphase; short spindle during meiotic metaphase I; short spindle during metaphase of meiosis I
Parent terms: is a short meiotic spindle

Genes whose perturbation gives this phenotype (1):
- ase1 (antiparallel microtubule cross-linking factor Ase1): ase1delta (deletion, microscopy) PMID:34346498
